Cell type: Proliferation cell, Undefined, Head And Neck Squamous Cell Carcinoma
Species: Homo sapiens
Database: CellMarker 2.0
Papers: Microglia Diversity in Health and Multiple Sclerosis. Frontiers in immunology 2020 (PMID 33240277)
Tissue: Undefined
Condition: Head And Neck Squamous Cell Carcinoma

Marker genes (6):
- CCL1 (C-C motif chemokine ligand 1): experiment (PMID 33240277)
- CCL5 (C-C motif chemokine ligand 5): experiment (PMID 33240277)
- LY86 (lymphocyte antigen 86): experiment (PMID 33240277)
- CCL4 (C-C motif chemokine ligand 4): experiment (PMID 33240277)
- MKI67 (marker of proliferation Ki-67): experiment (PMID 33240277)
- CXCL10 (C-X-C motif chemokine ligand 10): experiment (PMID 33240277)
